Disease: Clinically Isolated Syndrome, CNS Demyelinating
Species: Homo sapiens
Database: DisGeNET, all sources
UMLS: C2350037
Class: Disease or Syndrome

Score 0.3 or more (8):
IGF1, MAT1A, MBP, MOG, PMP22, PRRX1, TP53, SIRT1

Score 0.1 to 0.3 (1):
- QKI (QKI, KH domain containing RNA binding)
